Organism: Mus musculus
Source: Gene Ontology annotations
Aspect: biological process
Evidence codes: IEA electronic annotation; ISO sequence orthology; ISS sequence or structural similarity

Genes annotated directly (3):
- Lnpk (lunapark, ER junction formation factor): involved in, ISS; IEA; ISO
- Rab3gap1 (RAB3 GTPase activating protein subunit 1): involved in, ISS; ISO
- Rab3gap2 (RAB3 GTPase activating protein subunit 2): involved in, ISO

GO term: positive regulation of endoplasmic reticulum tubular network organization
Any process that activates or increases the frequency, rate or extent of endoplasmic reticulum tubular network organization.
Identifier: GO:1903373
Synonyms: positive regulation of endoplasmic reticulum tubular network organisation; positive regulation of ER tubular network organisation; positive regulation of ER tubular network organization; up regulation of endoplasmic reticulum tubular network organisation; up regulation of endoplasmic reticulum tubular network organization; up regulation of ER tubular network organisation
Parent terms: is a positive regulation of organelle organization; is a regulation of endoplasmic reticulum tubular network organization
Regulates: positively regulates endoplasmic reticulum tubular network organization
